GO term: regulation of uterine smooth muscle contraction
Species: Homo sapiens
Database: Gene Ontology annotations
Description: Any process that modulates the frequency, rate or extent of uterine smooth muscle contraction.
Identifier: GO:0070472
Synonyms: regulation of myometrial contraction; regulation of myometrial smooth muscle contraction; regulation of myometrium contraction
Parent terms: is a regulation of smooth muscle contraction
Regulates: regulates uterine smooth muscle contraction
Child terms with annotated genes: negative regulation of uterine smooth muscle contraction (1); positive regulation of uterine smooth muscle contraction (8)
Aspect: biological process
Evidence codes: IBA biological aspect of ancestor; IEA electronic annotation; ISS sequence or structural similarity

Genes annotated directly (3):
- TACR2 (tachykinin receptor 2): involved in, IEA
- SETD3 (SET domain containing 3, actin N3(tau)-histidine methyltransferase): involved in, ISS; IBA; IEA
- TACR1 (tachykinin receptor 1): involved in, IEA

Further genes annotated to more specific terms (7):
- ABAT (4-aminobutyrate aminotransferase)
- ADRA2A (adrenoceptor alpha 2A)
- ADRA2B (adrenoceptor alpha 2B)
- GPER1 (G protein-coupled estrogen receptor 1)
- OXT (oxytocin/neurophysin I prepropeptide)
- OXTR (oxytocin receptor)
- TACR3 (tachykinin receptor 3)
